Gene list: Migraine with Aura
Organism: Homo sapiens
Source: Enrichr library DisGeNET
Set type: genes associated with a disease
Resource: https://www.disgenet.org

Genes (67):
- ACE (angiotensin I converting enzyme)
- ADORA2A (adenosine A2a receptor)
- AGT (angiotensinogen)
- AGTR1 (angiotensin II receptor type 1)
- APOE (apolipoprotein E)
- ASIC1 (acid sensing ion channel subunit 1)
- ATP1A2 (ATPase Na+/K+ transporting subunit alpha 2)
- BDNF (brain derived neurotrophic factor)
- CA2 (carbonic anhydrase 2)
- CACNA1A (calcium voltage-gated channel subunit alpha1 A)
- CCR2 (C-C motif chemokine receptor 2)
- COL4A1 (collagen type IV alpha 1 chain)
- CSAD (cysteine sulfinic acid decarboxylase)
- CSNK1D (casein kinase 1 delta)
- CTLA4 (cytotoxic T-lymphocyte associated protein 4)
- DBH (dopamine beta-hydroxylase)
- DDC (dopa decarboxylase)
- DNAH8 (dynein axonemal heavy chain 8)
- DRD2 (dopamine receptor D2)
- EDN1 (endothelin 1)
- EDNRA (endothelin receptor type A)
- EDNRB (endothelin receptor type B)
- ESR1 (estrogen receptor 1)
- ESR2 (estrogen receptor 2)
- F5 (coagulation factor V)
- FSHR (follicle stimulating hormone receptor)
- GRIA1 (glutamate ionotropic receptor AMPA type subunit 1)
- HTR1B (5-hydroxytryptamine receptor 1B)
- HTR2B (5-hydroxytryptamine receptor 2B)
- HTR2C (5-hydroxytryptamine receptor 2C)
- IL9 (interleukin 9)
- INSR (insulin receptor)
- KCNA3 (potassium voltage-gated channel subfamily A member 3)
- KCNK18 (potassium two pore domain channel subfamily K member 18)
- LDLR (low density lipoprotein receptor)
- LRP1 (LDL receptor related protein 1)
- LTA (lymphotoxin alpha)
- MAOA (monoamine oxidase A)
- MEF2D (myocyte enhancer factor 2D)
- MGR1 (Migraine with aura, susceptibility to)
- MGR6 (Migraine, several forms)
- MMP16 (matrix metallopeptidase 16)
- MTHFD1 (methylenetetrahydrofolate dehydrogenase, cyclohydrolase and formyltetrahydrofolate synthetase 1)
- MTHFR (methylenetetrahydrofolate reductase)
- MTR (5-methyltetrahydrofolate-homocysteine methyltransferase)
- MTRR (5-methyltetrahydrofolate-homocysteine methyltransferase reductase)
- NOS2 (nitric oxide synthase 2)
- NOS3 (nitric oxide synthase 3)
- NOTCH3 (notch receptor 3)
- OPRM1 (opioid receptor mu 1)
- PRDM16 (PR/SET domain 16)
- PRH2 (proline rich protein HaeIII subfamily 2)
- PRRT2 (proline rich transmembrane protein 2)
- SCN1A (sodium voltage-gated channel alpha subunit 1)
- SLC25A20 (solute carrier family 25 member 20)
- SLC6A3 (solute carrier family 6 member 3)
- SLC6A4 (solute carrier family 6 member 4)
- SOD1 (superoxide dismutase 1)
- SOD2 (superoxide dismutase 2)
- TGFB1 (transforming growth factor beta 1)
- TGFBI (transforming growth factor beta induced)
- TGFBR2 (transforming growth factor beta receptor 2)
- TNF (tumor necrosis factor)
- TRPM8 (transient receptor potential cation channel subfamily M member 8)
- TRPV1 (transient receptor potential cation channel subfamily V member 1)
- TRPV3 (transient receptor potential cation channel subfamily V member 3)
- TSPAN2 (tetraspanin 2)
